# ZC3H11A MEL cell line mm9

Organism: Mus musculus
Source: Enrichr library ENCODE TF ChIP-seq 2015
Set type: target genes near binding peaks of a transcription factor in ChIP experiments
Resource: http://genome.ucsc.edu/ENCODE/downloads.html

Genes (779):
0610031O16Rik, 1600014C23Rik, 1700003M07Rik, 1700007F19Rik, 1700011L22Rik, 1700016H13Rik, 1700016P04Rik, 1700018F24Rik, 1700025N23Rik, 1700047G03Rik, 1700048M11Rik, 1700049E22Rik, 1700069L16Rik, 1700072B07Rik, 1700109G15Rik, 1810034E14Rik, 2010003K11Rik, 2010010A06Rik, 2310001H17Rik, 2310015A10Rik, 2310069B03Rik, 2410124H12Rik, 2700049A03Rik, 2810404M03Rik, 2900097C17RIK,
3300005D01Rik, 4632415L05Rik, 4833412C05Rik, 4930520P13Rik, 4930521E06Rik, 4930524O08Rik, 4930543E12Rik, 4930567J20Rik, 4930593C16Rik, 4931408D14Rik, 4933422A05Rik, 4933432I09Rik, 5033406O09Rik, 5730420D15Rik, 6530411M01Rik, 8030442B05Rik, 8430423G03Rik, 9330175M20Rik, 9330179D12Rik, 9530052E02Rik, A230108P19Rik, A630001G21Rik, A730043L09Rik, Ablim3, Abra,
Abtb2, Acaa1b, Acbd4, Ache, Acss2, Adam5, Adam6b, Adamts6, Adamts8, Adcy7, Adra2a, Adra2b, Adsl, Ago2, Ahcyl1, Ahdc1, Aipl1, Akr1c12, Akr1e1, Aldh5a1, Alk, Alox12e, Als2, Amh, Amn,
Ankrd2, Ankrd39, Ankrd6, Antxr1, Ap1m2, Apeh, Apmap, Apob, Arid3a, Arl1, Arl4a, Armc8, Armc9, Arrb2, Arrdc3, Asb15, Asb16, Asb4, Asgr1, Asic1, Asic5, Atat1, Atg101, Atg13, Atl1,
Atp6v1g2, Atp7a, Atp8b1, AU022754, AW495222, B230206H07Rik, B3gnt8, B4galt7, Basp1, BC024582, Bcas2, Bcl2l1, Bdh2, Best1, Brpf1, Bvht, C030018K13Rik, C1qa, C1ra, C1rb, C1rl, C330022C24Rik, Cabyr, Calm1, Cand2,
Capn1, Capn8, Carhsp1, Caskin2, Castor1, Catip, Catsperz, Cblc, Ccdc110, Ccdc182, Ccdc42, Ccdc73, Ccdc83, Ccdc88c, Ccdc9b, Ccin, Ccl25, Cd200r1, Cd276, Cd7, Cdc42bpg, Cdh12, Cdh23, Cdh24, Cdip1,
Cdk2ap2, Cdk9, Ceacam1, Ceacam2, Cebpd, Cebpe, Cep135, Cep164, Cep44, Cep70, Cfap46, Cfap97d1, Cfd, Cgref1, Chadl, Chd9, Chrm5, Chst1, Chtop, Cideb, Cipc, Cish, Clec18a, Clec4d, Clu,
Cmss1, Cnmd, Cnnm2, Cnnm3, Ccr4, Cntnap5b, Col12a1, Col1a2, Col9a2, Commd7, Comtd1, Coprs, Coq2, Cox17, Cox6a1, Cox6a2, Cplx2, Cpt1a, Crb2, Csdc2, Csf3, Csmd3, Cst6, Cstdc2, Cthrc1,
Ctnnb1, Ctsr, Ctu2, Cxcl3, Cxcr1, Cybrd1, CYHR1, Cyp17a1, Cyp1a1, Cyp21a1, Cyp2w1, D030025P21Rik, D330023K18Rik, D330050G23Rik, D5Ertd605e, Dazl, Dclre1a, Ddr1, Ddx24, Ddx51, Dennd2b, Dgcr6, Dhrs1, Dhrs3, Dhx57,
Dhx58, Dio2, Dip2b, Dipk1a, Dkk4, Dlx2, Dnajb5, Dnajc27, Dnmt3b, Dop1b, Dpy19l1, Dpysl5, Drc12, Drc2, Dusp23, Dusp3, Dync1h1, Dynlt5, E330013P04Rik, Eef2, Efna1, Efnb1, Egln3, Egr2, Eif2b5,
Elavl1, Eldr, Elf3, Elovl4, Eml2, Enpp5, Epb41, Ephb1, Ephb3, Ephb6, Epm2a, Eppin, Erap1, Ercc1, Erich6b, Esr2, Etv4, Etv5, Evx2, Faap20, Fadd, Fam161a, Fam220a, Fam221b, Fam43a,
Fam50b, Fam53b, Fbxl22, Fbxo43, Fbxo8, Ferry3, Fes, Ffar1, Fgf7, Fhod3, Fimp1, Fjx1, Flacc1, Flna, Flt3, Fmnl1, Fndc8, Fosl2, Foxc2, Foxs1, Fut7, Fxyd3, Fyb2, Gadd45a, Gadd45b,
Galntl5, Garem1, Gars1, Gask1b, Gdf5, Gemin8, Gfi1b, Ggnbp2, Ggt7, Gh, Gimap3, Gja3, Gjc2, Glod5, Glt6d2, Glyctk, Gm10445, Gm10684, Gm10825, Gm11437, Gm12070, Gm12503, Gm13031, Gm16853, Gm17762,
Gm19345, Gm19557, Gm19897, Gm4827, Gm4925, Gm4961, Gm5468, Gm5523, Gm5544, Gm5820, Gm6525, Gm7457, Gm8234, Gm8439, Gna14, Gnai3, Gnpda1, Golga5, Golt1a, Gpr107, Gpr139, Gprc5b, Gpx8, Grik4, Grk2,
Grpel1, Gucy1b2, Gypa, H4c3, Hao2, Hapln1, Hapln2, Harbi1, Hcar1, Hcrtr1, Hemk1, Hgfac, Hk1, Hook2, Hoxc5, Hoxd12, Hoxd3os1, Hsd17b14, Hsd17b6, Htr1a, Idnk, Ifitm3, Igfbp4, Ikzf2, Il17rc,
Inafm2, Inip, Irag1, Irgm1, Irs2, Iscu, Itgb6, Jagn1, Junb, Kcna7, Kcng3, Kcnh1, Kcnk13, Kcnk4, Kctd16, Kif26a, Kif26b, Kifc2, Kifc3, Klhdc10, Klhdc9, Klhl24, Kyat1, Lactbl1, Lgr6,
Lif, Llgl1, Lmod3, LOC100503496, LOC171588, Lrrc15, Lrrc3c, Lrrc4c, Lrrc66, Lrrn3, Lsmem1, Ltb4r2, Ltbp1, Ltbp4, Ly6g5c, Lyrm7, Lyzl6, Mad2l1, Man1c1, Map4k5, Mapk9, Mapkapk3, Mapkbp1, Mars2, Mat2b,
Matcap1, Mc3r, Mc5r, Meak7, Meg3, Megf8, Meltf, Memo1, Metap1d, Mettl28, Mex3b, Mfsd6l, Mgat5, Mgat5b, Mical2, Mical3, Mir1199, Mir129-1, Mir143, Mir145a, Mir1897, Mir1906-2, Mir194-2, Mir26a-1, Mir2861,
Mir3065, Mir3076, Mir3086, Mir3100, Mir330, Mir338, Mir3960, Mir449a, Mir449b, Mir449c, Mir499, Mir615, Mirlet7b, Mllt3, Mmp17, Morn2, Mrpl16, Mrpl53, Msantd1, Mst1r, Mterf1a, Mtnr1a, Mttp, Mtx1, Mustn1,
Mxd1, Myo7a, Myog, Myoz1, Nagpa, Ncam2, Nfil3, Nfkbia, Nfkbil1, Nhej1, Nherf1, Nhlrc2, Nhp2, Nipal1, Nme8, Nms, Noc4l, Myc, Nop9, Npdc1, Npff, Npm3, Npr2, Nr1h3, Hrg,
Nsfl1c, Nt5c1a, Ntn5, Nuak1, Nucks1, Nup160, Oas1e, Ocm, Oprd1, Or2ad1, Or2ag2b, Or2b11, Or2y8, Or51m1, Or52z1, Otos, Oxt, P2rx1, P2ry13, P3h3, Padi6, Parm1, Pcdhb21, Pcdhgb8, Pcsk1n,
Pde12, Pdxp, Pdzd9, Pear1, Penk, Pex10, Pex26, Pgm3, Phlda1, Phospho1, Phykpl, Pigv, Pigz, Pink1, Pitpnm1, Plbd2, Plcd3, Plcl1, Plec, Plekhb1, Plekho2, Plin4, Plxna1, Plxna2, Pmm1,
Pola2, Polq, Pou2f2, Ppdpf, Ppfia4, Ppifos, Ppm1j, Ppm1n, Ppp1r37, Ppp6r2, Ppy, Prkg1, Prnd, Prodh2, Prrc2a, Prss56, Prss57, Psmb4, Psmb7, Psmc3, Pstpip2, Ptger3, Ptgr1, Ptk2b, Ptp4a3,
Ptpre, Ptprf, Pxn, Pyroxd1, Qtrt1, Rab11fip4, Rab27a, Rab37, Rad51ap1, Rad51d, Ramp1, Rapgef3, Rasd1, Rasgef1a, Rasgef1c, Rassf5, Rbak, Rbm28, Rbm4b, Rdh11, Rdh18-ps, Rec114, Reg4, Rgs9, Rhbdf2,
Rhof, Ripor3, Ripply3, Rnf126, Rnf166, Rnf215, Rnf43, Rph3al, Rps19bp1, Rtl9, Rtn2, Rubcnl, Rwdd2a, Rxfp2, Rxfp3, Ryr1, S100a7a, S1pr1, Saa3, Samd9l, Sart3, Scara5, Scgb1c1, Scn2b, Sdc3,
Sec14l5, Selenom, Sell, Setd1a, Setd6, Setmar, Sfswap, Sh3kbp1, Slc12a3, Slc16a11, Slc2a4, Slc36a1, Slc43a2, Slc4a9, Slc52a3, Slc60a2-ps2, Slc6a4, Slc6a8, Slco2b1, Slfn1, Slfn3, Slfn5os, Slitrk5, Slitrk6, Slx1b,
Slx9, Smarce1, Snorc, Snord37, Snrnp35, Socs1, Socs2, Sorbs2os, Sort1, Sost, Sox15, Sox6, Spata20, Spdye4b, Spef2, Sphk1, Spns1, Spry1, Ssbp4, Stag1, Stag2, Stat6, Stox1, Stra8, Suds3,
Suox, Synpo2, Syt8, Tafa2, Tanc2, Tango2, Tbc1d14, Tbc1d21, Tbc1d7, Tbc1d9b, Tbcc, Tekt4, Telo2, Tescl, Tesk1, Tesk2, Tex19.1, Tg, Tgfb1i1, Tgfb3, Tgfbr1, Tgfbr3, Tha1, Thbs3, Timcc,
Timm22, Timm9, Tm4sf5, Tmcc2, Tmed2, Tmem102, Tmem14a, Tmem158, Tmem176a, Tmem176b, Tmem191, Tmem220, Tmem247, Tmem270, Tmem278, Tmem42, Tmem50b, Tmem82, Tmem95, Tmprss9, Tmsb15b1, Tmsb15l, Tnni3, Tnnt3, Tnp2,
Tomm40l, Tor3a, Tra2b, Traf5, Trappc3, Trappc3l, Trem1, Trim69, Trmt10a, Trpm5, Tsc22d3, Tsen54, Tsga10, Tshr, Tspan1, Twsg1, Ugcg, Upk1a, Upk2, Urad, Ush1g, Usp2, Usp50, Vav2, Vgll4,
Vmn1r20, Vmo1, Wdr18, Wfdc12, Wfdc2, Wif1, Wnt7b, Xist, Ybx2, Yju2, Ypel1, Ypel2, Zar1l, Zbed5-ps, Zc2hc1c, Zfat, Zfp1004, Zfp251, Zfp345, Zfp36l2, Zfp639, Zfp652, Zfp663, Zfp949, Znrf1,
Zpbp, Zpbp2, Zrsr2-ps1, Zyx
